Phenotype: hypural 5
Species: Danio rerio
Database: ZFIN single-gene phenotypes, by affected structure or process
Description: Dorsal-most hypural, that supports the upper lobe of the caudal fin.
Identifier: ZFA:0001564
Parent terms: is a hypural
Aspect: zebrafish anatomy

Genes whose perturbation gives this phenotype (1):
- gdf5 (growth differentiation factor 5): (shortened) gdf5<uu3703/uu3703> (AB) ZDB-PUB-210710-11
